# 8-oxo-GDP phosphatase activity

Organism: Sus scrofa
Source: Gene Ontology annotations
Aspect: molecular function
Evidence codes: IBA biological aspect of ancestor; IEA electronic annotation

Catalysis of the reaction 8-oxo-GDP + H2O = 8-oxo-GMP + phosphate.

Genes annotated directly (1):
- NUDT18 (nudix hydrolase 18): enables, IBA; IEA

Identifier: GO:0044716
Parent terms: is a nucleoside diphosphate phosphatase activity
